# Poikiloderma with neutropenia

Organism: Homo sapiens
Source: Orphanet rare diseases and associated genes

Poikiloderma with neutropenia is a rare, genetic hereditary poikiloderma disorder characterized by early-onset poikiloderma (which typically begins in the extremities, progresses centripetally and eventually involves the trunk, face and ears) associated with chronic neutropenia, recurrent infections, pachyonychia and palmoplantar keratoderma. Growth and/or develomental delay and hepato- and/or splenomegaly are additional reported features.

Associated genes (1):
- USB1 (U6 snRNA biogenesis phosphodiesterase 1): disease-causing germline mutation(s), PMID:20004881 PMID:20503306

Identifier: ORPHA:221046
Parent terms: is a Hereditary poikiloderma; is a Syndrome with congenital neutropenia as a major feature
